Organism: Candidozyma auris
Source: Gene Ontology annotations
Aspect: biological process
Evidence codes: IEA electronic annotation

Genes annotated directly (3):
- B9J08_003830: acts upstream of or within, IEA
- B9J08_004188: acts upstream of or within, IEA
- B9J08_005124: acts upstream of or within, IEA

Further genes annotated to more specific terms (3):
B9J08_002146, B9J08_004066, B9J08_004602

GO term: oligopeptide transport
The directed movement of oligopeptides into, out of or within a cell, or between cells, by means of some agent such as a transporter or pore. Oligopeptides are molecules that contain a small number (2 to 20) of amino-acid residues connected by peptide linkages.
Identifier: GO:0006857
Parent terms: is a peptide transport; is a nitrogen compound transport
Child terms with annotated genes: oligopeptide transmembrane transport (4); dipeptide transport (1); tripeptide transport (2)
